Organism: Homo sapiens
Source: ChEA3 tissue library, all tissues
Content: genes co-expressed with the factor in samples of this tissue

Co-expressed genes (300):
DELEC1, RP11-290L7.5, NUAK2, TRIM71, WDR87, PHC1, RPSAP73, LIN28A, DNMT3B, VRTN, POU5F1, ZSCAN10, PRDM14, SEPHS1, SLC7A3, JARID2, C13orf42, PODXL, USP44, ZFP42, ABHD12B, CLDN6, AASS, ARID3B, LRRK1,
RP11-631M6.2, HHLA1, SALL2, L1TD1, NASP, CYP2S1, IGF2BP3, EPHA1, MYH10, SEMA6A, TERF1, PHC1P1, PSIP1, LIN28B, NANOG, MDN1, CNMD, RBPMS2, GPC4, SINHCAF, PKIG, LRRN1, RCC2, MSH2, CECR2,
SLC16A1, ZIM3, FZD7, CTC-425K20.1, JADE1, RAD51D, IGF2BP1, UGP2, TRIM49C, CD24, PAICS, TCF7L1, MTA3, APELA, VASH2, CRIPTO, NLGN4X, ZNF398, ZIC5, HES4, GLDC, GSTZ1, TENT5B, TET1, HNRNPA1,
LOC102724560, DPPA4, XRCC5, HSP90AB1, NANOGP8, NR6A1, RCOR2, FAM131B, FRAS1, NPM1, EHMT1, FBN3, STK11IP, KDM2B, LDHB, PARP1, HES3, POLR3G, EFS, HMGB3, PSAT1, SALL4, MAB21L3, LARGE2, FGFR1,
HES5, SMARCC1, CLN8, NLN, HELLS, TUBB8P2, FAM222B, PIR, G3BP1, USP28, WDHD1, BEND4, SCGB3A2, HNRNPA2B1, CBS, ANKRD18CP, ANKS6, QSER1, DHX15, ILF3, RP11-240B13.2, TRIM24, TEX10, SERBP1, TUNAR,
DCP2, TEAD2, RIF1, IPO5, NAA15, HIP1, RPL39L, ZMYM3, PPAT, TRAV10, BEND3, RASL11B, CBX2, BUB1B, SNRPN, ZNF649, CDCA7L, SUPT16H, AKIRIN1, KDM1A, CDC25A, ZNF121, DPH5, STRBP, UBR5,
ANOS1, PFAS, NUP205, G3BP2, FAM171A1, ZNF732, LARS1, CNOT1, CXADR, HNRNPD, RDH13, AFDN, MCM3, FOXD3, ZIC2, RP11-520B13.8, PHGDH, HNRNPU, SFRP2, NSD1, STK26, UBE2G1, FOXH1, TSPAN31, DNAJA2,
ZNF281, ADAMTS19, HNRNPC, CDC42P5, PLA2G3, SFPQ, MAD2L2, ATXN3, KDM4A, VSIG10, FRAT2, PLEKHG4B, F8A1, MBTD1, GPR176, RP11-56B16.1, GLB1L3, SALL1, ORC1, ZNF587B, RPL7P9, GCNT2, RP11-277E18.2, ENAH, PPM1B,
SIRT1, PUS7, RRP1B, ZSCAN29, AGO1, CHCHD6, FUBP1, KIAA1958, GLI2, USP9X, SLC39A10, VWA5B1, POU2F1, MED28, PMAIP1, AIF1L, CHAF1A, TPTEP1, GJC1, ZNF93, NUDT21, GNRHR2, CDYL, FXR1, TPM3P9,
BUB1, CRIPTO3, CHEK1, XPO1, SFRP1, CSNK2A2, CTPS1, GABRB3, ZNF134, ALPL, SRSF7, TICRR, BCAT1, HNRNPR, TRIML2, NAP1L1, HEATR1, GRPR, ANAPC1, SART3, CCNG1, PAWR, HPS4, NDC1, PPP1CC,
NONO, TTF2, SKA3, NFE2L3, ZIC3, SSB, DNMT3A, NUFIP2, CPSF6, RP11-493L12.6, GULP1, RBM12, SET, RBPMS, MIS18A, SRSF1, MRS2, ESRP1, SETD5, ARHGAP19, ATIC, PTAR1, ADNP2, EEF1A1, LMNB1,
TGIF1, C18orf54, RRAS2, DDX10, PRR14L, ZNF551, BLM, COL26A1, PDCD11, TNPO3, TNRC6A, PLK4, NAA16, NKX1-2, HSPD1, ALDH7A1, XPO5, DEPDC1B, KLHDC7A, TCOF1, TAF4B, LIG3, SNRPCP3, MTF2, WWC2

Transcription factor: ZNF589 (zinc finger protein 589)
